zerumbone
Homo sapiens, Harmonizome dataset CTD Gene-Chemical Interactions

A sesquiterpenoid and cyclic ketone that is (1E,4E,8E)-alpha-humulene which is substituted by an oxo group at the carbon atom attached to two double bonds. It is obtained by steam distillation from a type of edible ginger, Zingiber zerumbet Smith, grown particularly in southeast Asia. (Chemical Entities of Biological Interest Ontology, CHEBI_63892)

Link: http://ctdbase.org/detail.go?type=chem&acc=C403304
Set type: chemical
Association: gene-chemical associations by manual literature curation
Measurement: association by literature curation

Genes (17):
- BAX (BCL2 associated X, apoptosis regulator)
- BCL2 (BCL2 apoptosis regulator)
- CHUK (component of inhibitor of nuclear factor kappa B kinase complex)
- IKBKB (inhibitor of nuclear factor kappa B kinase subunit beta)
- MAP3K14 (mitogen-activated protein kinase kinase kinase 14)
- MAPK1 (mitogen-activated protein kinase 1)
- MAPK3 (mitogen-activated protein kinase 3)
- NFKB1 (nuclear factor kappa B subunit 1)
- NFKBIA (NFKB inhibitor alpha)
- PARP1 (poly(ADP-ribose) polymerase 1)
- PCNA (proliferating cell nuclear antigen)
- PTGS2 (prostaglandin-endoperoxide synthase 2)
- RELA (RELA proto-oncogene, NF-kB subunit)
- TNF (tumor necrosis factor)
- TNFRSF1A (TNF receptor superfamily member 1A)
- TRADD (TNFRSF1A associated via death domain)
- TRAF2 (TNF receptor associated factor 2)
